Organism: Homo sapiens
Source: miEAA, miRTarBase mature

microRNAs (7):
hsa-miR-5011-5p, hsa-miR-215-5p, hsa-miR-3924, hsa-miR-567, hsa-miR-192-5p, hsa-miR-297, hsa-miR-190a-3p

microRNA set: RIC8B
